Organism: Candida dubliniensis CD36
Source: Gene Ontology annotations
Aspect: molecular function
Evidence codes: IEA electronic annotation

Genes annotated directly: enables, IEA (6):
PLB2 PLB4.5 PLB3 PLB5 SPO1 PLB1

Further genes annotated to more specific terms (1):
- CD36_00400 (N-acetylphosphatidylethanolamine-hydrolyzing phospholipase D)

GO term: glycerophospholipase activity
Catalysis of the hydrolysis of a glycerophospholipid.
Identifier: GO:0004620
Synonyms: glycerophospholipid hydrolase activity
Parent terms: is a phospholipase activity
Child terms with annotated genes: D-type glycerophospholipase activity (1)
